Full schwannomatosis
Homo sapiens, Orphanet rare diseases and associated genes

A rare form of neurofibromatosis characterized by the development of multiple schwannomas (nerve sheath tumors), without involvement of the vestibular nerves, and often associated with chronic pain. Dysesthesia and paresthesia may also be present. Common localizations include the spine, peripheral nerves, and the cranium.

Identifier: ORPHA:93921
Parent terms: is a Malformation syndrome with hamartosis; is a Genetic hyperpigmentation of the skin; is a Neurofibromatosis/schwannomatosis; is a Hyperpigmentation of the skin; is a Rare disorder potentially indicated for kidney transplant

Associated genes (4):
- COQ6 (coenzyme Q6, monooxygenase): major susceptibility factor, PMID:24763291
- LZTR1 (leucine zipper like post translational regulator 1): major susceptibility factor, PMID:24362817
- NF2 (NF2, moesin-ezrin-radixin like (MERLIN) tumor suppressor): candidate gene tested, (not yet assessed) PMID:23401320
- SMARCB1 (SWI/SNF related BAF chromatin remodeling complex subunit B1): disease-causing germline mutation(s), PMID:17357086 PMID:23401320
